RNA modification
Xenopus laevis, Gene Ontology annotations

The covalent alteration of one or more nucleotides within an RNA molecule to produce an RNA molecule with a sequence that differs from that coded genetically.

Identifier: GO:0009451
Parent terms: is a RNA metabolic process; is a macromolecule modification
Child terms with annotated genes: rRNA modification (12); RNA methylation (24); pseudouridine synthesis (20); tRNA modification (53); base conversion or substitution editing (2); mRNA modification (4); snRNA modification (3); mitochondrial RNA modification (3); RNA acetylation (1)
Aspect: biological process
Evidence codes: IEA electronic annotation

Genes annotated directly: acts upstream of or within, IEA (16):
dkc1.L mettl16.L pus1.L pus1.S pus10.S pus3.L pus7.L pus7l.L pusl1.L rpusd1.L rpusd2.L rpusd3.S rpusd4.L trmt2a.L trmt2a.S trub2.L

Further genes annotated to more specific terms (74):
mettl25b.L, zcchc4.S, dus2.L, mettl1.L, mtfmt.L, emg1.L, ftsj3.L, trmt61a.L, dtwd2.L, kiaa1456l.L, thumpd1.L, gar1.S, nat10.L, wtap.S, tgs1.S, nhp2.S, trmt61b.L, urm1.S, qtman.S, osgepl1.L, mocs3.L, cmtr1.L, tgs1.L, trmt5.L, wdr4.S,
elp1.S, alkbh1.L, trmt6.S, dus4l.L, thumpd1.S, qtrt2.L, ctu2.L, fbl.S, trmt9b.S, sepsecs.L, gar1.L, elp3.L, tyw2.L, a1cf.L, cdk5rap1.L, trmt9b.L, osgep.L, dus1l.L, mettl14.L, elp2.S, naf1.L, trmt6.L, gtpbp3.S, ctu1.L, trit1.L,
cdkal1.S, qtrt1.S, dus1l.S, mettl6.S, tsr3.L, tfb1m.L, kti12.L, nsun2.S, dtwd1.L, thg1l.L, emg1.S, nop10.S, nhp2.L, trmt13.L, adat2.L, wtap.L, alkbh8.S, mettl6.L, elp4.S, dus3l.L, bud23.L, elp6.L, nsun5.L, dimt1.L
